Sinus Histiocytosis
Homo sapiens, Rat Genome Database disease ontology annotations

Benign, non-Langerhans-cell, histiocytic proliferative disorder that primarily affects the lymph nodes. It is often referred to as sinus histiocytosis with massive lymphadenopathy.

Identifier: DOID:9001904
Synonyms: Destombes Rosai Dorfman Syndrome; Rosai Dorfman Disease; Sinus Histiocytoses; Sinus Histiocytosis with Massive Lymphadenopathy
Parent terms: is a non-Langerhans-cell histiocytosis
Child terms with annotated genes: histiocytosis-lymphadenopathy plus syndrome (1)
Evidence codes: EXP inferred from experiment; IAGP association of genotype and phenotype

Genes annotated directly (2):
- NRAS (NRAS proto-oncogene, GTPase): IAGP from ClinVar PMID:25741868
- SLC29A3 (solute carrier family 29 member 3): EXP from CTD PMID:20140240
